Organism: Caenorhabditis elegans
Source: WormEnrichr library Anatomic Associations WormBase 2018
Set type: genes associated with an anatomical structure

Genes (53):
ace-2, acr-15, acr-2, asic-1, cam-1, ceh-14, ceh-43, chdp-1, coq-8, dcar-1, dgn-1, dkf-1, dkf-2, dop-1, dop-6, eat-4, egl-47, fmi-1, frpr-18, gcy-12, glr-1, gpa-14, gpa-9, hlh-14, inx-13,
inx-19, inx-3, inx-7, lgc-57, lin-11, mir-124, mpz-1, nhr-83, npr-17, npr-2, ntr-1, ntr-2, pax-3, pxn-2, qui-1, ser-1, ser-3, snet-1, snf-11, sra-6, ugt-50, unc-36, unc-53, unc-6, unc-7,
unc-73, unc-9, zig-5

Gene set: PVQL(WBbt:0004076)
